# Breast HMEpC BTO:0002178 HMEpC R4-1

Organism: Homo sapiens
Source: Enrichr library ProteomicsDB 2020
Set type: proteins with high abundance in a cell line or tissue by mass spectrometry
Resource: https://www.proteomicsdb.org/

Genes (192):
LARP6, NPC1, USP40, S100A11, RPS7, KATNB1, PUS1, ITGB6, TMEM134, LAMB3, SNX14, S100A14, WDR35, PYGL, CMC2, FAAP100, CDH1, TRIM4, TNRC18, TXNDC17, EI24, RPS6, PSMD9, AP4S1, ABRACL,
EPB41L5, GDPD3, FDPS, PRMT6, GTF2IRD1, SEC14L2, MAOA, FLRT3, EVI5, ANXA3, FLNB, GLUL, MED16, LAMTOR1, CASP14, NDUFAF5, IRF6, SENP6, ADAT1, TRERF1, CLN5, PPP3CA, ZFYVE21, KDM6A, POLI,
MANSC1, USP7, MYO1B, PYCARD, TMOD2, LDLR, VANGL1, KRT5, TNC, COL7A1, HEATR6, KRT15, NINJ1, S100A2, GCSH, BOD1, RASSF7, CDA, PHF12, TANC2, PLEC, FAM149B1, EPPK1, PDLIM4, PPP1R14C,
VPS26A, CSPP1, MTRF1, ABCG2, KIF14, LAMP1, PKP1, ITGB8, PSAP, TSNAX, CDH13, HTRA1, TUBB6, SERPINB5, DSC3, TPCN1, CBFA2T2, JUP, USP32, SLC7A2, PLA2G15, LAMTOR2, NOL3, DYNLT3, TADA2B,
DDR1, S100A16, TMEM181, SLC52A2, LAMA3, GALC, MICALL1, BARD1, DNLZ, SIK2, CA12, KRT6B, KRT14, KRT6A, SULF2, SSH3, NDEL1, STARD13, TMEM68, PCBD2, BLTP2, DSP, RPL36, TTC21B, PHLDA3,
EFNB1, RPL14, SDSL, FBXO2, SCAP, TOM1L1, ITPR3, FTH1, SACK1H, SETD7, TBX3, GDAP2, MOB1A, AGTRAP, BCOR, IQGAP1, RDX, TSPAN1, LPCAT2, TNS4, EXOC2, PYGB, FCER1G, NDRG1, TNRC6C,
TRIM29, TMED10, PHF21A, RHOC, CASZ1, REST, RGL2, KRT17, SFN, TYW1, MRPL37, TP53I3, ANKRD50, LAMC2, SREBF2, PLXNA2, KRT16, MPZL2, ARL2, TIMP3, ADARB1, C12orf57, SPRR1B, SLC2A6, ITGA4,
FBXO11, KRT7, RUNDC1, COL17A1, GFRA1, PRSS23, CSNK1A1, LATS1, FERMT1, CES2, PLCD1, PLS3, CD59, BUB1B, KRT79, CALML3, KLC3
